Alagille syndrome due to 20p12 microdeletion ORPHA:261600
Homo sapiens, Enrichr library Orphanet Augmented 2021

Set type: genes associated with a disease
Resource: http://www.orphadata.org/

Genes (101):
PLPP3, COL4A1, PTPRG, F3, BCAR1, PARVA, PLS3, SH3RF1, TJP1, ASAP2, ADGRL2, NUAK1, STARD13, SH3D19, APBB2, MYO1B, NRP2, UNC13B, CDC42BPB, SOCS6, SEMA3F, TANC1, DENND2B, CTTNBP2NL, RASAL2,
EPHA2, PLK2, ANTXR1, CTNNA1, KIAA1217, SCARA3, EGFR, EFNB2, COL4A2, SH3BP4, CHST3, EPS8, LAMB2, PTPRF, DAB2IP, SOX9, CRIM1, PTGFRN, DOCK1, CCN2, MID1, PTPN21, LGR4, SEPTIN10, RAPH1,
CTNND1, FN1, ARHGEF17, NAV2, TM4SF1, SH3PXD2B, KITLG, CNOT12, FMNL2, LRIG3, YAP1, ADAM9, ADCY6, LAMA3, GNG12, RHBDF1, TEAD1, UACA, MMP14, HSPG2, AHNAK2, CD276, COL4A5, SRPX2, JAG1,
MYO10, PALLD, ERRFI1, AMOTL2, RND3, DPYSL3, RAI14, MYO1E, CCN1, ARHGAP23, FKBP9, LAMB1, FAT1, SASH1, SNX7, WWTR1, APP, NHSL1, S100A16, SPRED1, ITGAV, DST, KIRREL1, TNFRSF21, CCND1,
LAMC1
